Kinetic tremor
Homo sapiens, DisGeNET, all sources

UMLS: C4551521
Class: Sign or Symptom

Score 0.1 to 0.3 (12):
- MAOA (monoamine oxidase A)
- POLG (DNA polymerase gamma, catalytic subunit)
- ATXN2 (ataxin 2)
- SPTBN2 (spectrin beta, non-erythrocytic 2)
- SURF1 (SURF1 cytochrome c oxidase assembly factor)
- STUB1 (STIP1 homology and U-box containing protein 1)
- TUBB4A (tubulin beta 4A class IVa)
- AFG3L2 (AFG3 like matrix AAA peptidase subunit 2)
- XPNPEP3 (X-prolyl aminopeptidase 3)
- PPP1R15B (protein phosphatase 1 regulatory subunit 15B)
- JMJD8 (jumonji domain containing 8)
- SLC6A17 (solute carrier family 6 member 17)

Score below 0.1, mostly text-mined (1):
- FMR1 (fragile X messenger ribonucleoprotein 1)
